Disease: ectodermal dysplasia 11B
Species: Homo sapiens
Database: Rat Genome Database disease ontology annotations
Description: A hypohidrotic ectodermal dysplasia that has material basis in homozygous or compound heterozygous mutation in the EDARADD gene on chromosome 1q42-q43.
Identifier: DOID:0111654
Synonyms: ECTD11B; ectodermal dysplasia 11B, hypohidrotic/hair/tooth type, autosomal recessive
Parent terms: is a autosomal recessive disease; is a hypohidrotic ectodermal dysplasia
Evidence codes: IAGP association of genotype and phenotype

Genes annotated directly (1):
- EDARADD (EDAR associated via death domain): IAGP from ClinVar; IAGP from OMIM; IAGP from ClinVar PMID:11780064; 4 more
